Gene set: nipah
Species: Homo sapiens
Database: Harmonizome dataset GeneRIF Biological Term Annotations
Set type: biological term
Association: gene-biological term associations from literature-supported statements describing functions of genes
Measurement: association by literature curation

Genes (7):
- CXCL10 (C-X-C motif chemokine ligand 10)
- LGALS1 (galectin 1)
- STAT1 (signal transducer and activator of transcription 1)
- STAT2 (signal transducer and activator of transcription 2)
- AP3B1 (adaptor related protein complex 3 subunit beta 1)
- CTSB (cathepsin B)
- EFNB2 (ephrin B2)
